Organism: Mus musculus
Source: miEAA, miRPathDB GO Biological process mature

microRNAs (18):
mmu-miR-335-5p, mmu-miR-673-3p, mmu-miR-3077-3p, mmu-miR-3058-5p, mmu-miR-409-3p, mmu-miR-3074-1-3p, mmu-miR-291a-5p, mmu-miR-1224-5p, mmu-miR-3475-3p, mmu-miR-331-3p, mmu-miR-378a-3p, mmu-miR-486a-5p, mmu-miR-328-3p, mmu-miR-5133, mmu-miR-486b-5p, mmu-miR-291b-5p, mmu-miR-493-3p, mmu-miR-1968-5p

microRNA set: regulation of adaptive immune response
